Gene set: GOBP_REGULATION_OF_MYOBLAST_DIFFERENTIATION
Species: Homo sapiens
Database: MSigDB 2026.2.Hs, GO biological process
Description: regulation of myoblast differentiation
Exact source: GO:0045661

Members (66):
ACTB, ACTL6A, ACTL6B, AKIRIN1, ANKRD2, ARID1A, ARID1B, ARID2, BMP4, BOC, BRD7, BTG1, CAPN3, CSRP3, DDIT3, DLL1, DPF3, EID2B, FLOT2, HIF1AN, ID3, IGFBP3, KAT5, KLHL41, LRRC8A,
MAP3K5, MAPK14, MEF2C, MIR199A1, MSTN, MUSTN1, MYF5, MYF6, MYOD1, MYOG, NOTCH1, PBRM1, PHF10, PLCB1, PPARD, PRICKLE1, RANBP3L, RBM24, RIPOR2, SMARCA2, SMARCA4, SMARCB1, SMARCC1, SMARCC2, SMARCD1,
SMARCD2, SMARCD3, SMARCE1, SMYD1, SOSTDC1, SOX4, SOX8, SOX9, SRA1, TBX3, TGFB1, TMEM182, TRIP4, XKR8, ZFHX3, ZFP36L1
